CMBL (Homo sapiens): relations recorded in curated interaction databases

CMBL interacts with AAR2 (BioGRID) [PMID 28515276]; ABAT (BioGRID) [PMID 35831314]; ACP2 (BioGRID) [PMID 35831314]; ADH5 (BioGRID) [PMID 35831314]; AGR2 (BioGRID) [PMID 30575818]; AKR1C3 (BioGRID) [PMID 35831314]; ANXA11 (BioGRID) [PMID 35831314]; AR (BioGRID) [PMID 35785414]; ARRB1 (IntAct/BioGRID) [PMID 17353931]; ATIC (IntAct/BioGRID) [PMID 17353931]; BAG3 (BioGRID) [PMID 23824909]; BROX (BioGRID) [PMID 35831314]; CAPG (BioGRID) [PMID 35831314]; CCNF (BioGRID) [PMID 36114006]; CD2BP2 (IntAct/BioGRID) [PMID 17353931]; CRBN (BioGRID) [PMID 26990986]; CTCF (IntAct/BioGRID) [PMID 24981860]; CUL2 (IntAct/BioGRID) [PMID 17353931]; DDRGK1 (BioGRID) [PMID 32807901]; ECH1 (IntAct) [PMID 29426014]; EFTUD2 (BioGRID) [PMID 28515276]; EIF4A2 (IntAct/BioGRID) [PMID 17353931]; EMC4 (BioGRID) [PMID 27342126]; FABP5 (BioGRID) [PMID 35831314]; FHL1 (BioGRID) [PMID 35831314].
CMBL interacts with FKBP1A (BioGRID) [PMID 35831314]; H2AX (IntAct/BioGRID) [PMID 20000738]; HEXIM1 (BioGRID) [PMID 29845934]; KIF20B (IntAct/BioGRID) [PMID 26496610]; LACTB2 (BioGRID) [PMID 35831314]; LARP7 (BioGRID) [PMID 29845934]; MDH1 (BioGRID) [PMID 35831314]; MEPCE (BioGRID) [PMID 29845934]; MYDGF (BioGRID) [PMID 35831314]; NAP1L5 (BioGRID) [PMID 24981860]; NQO1 (BioGRID) [PMID 35831314]; PAGE4 (BioGRID) [PMID 32698014]; PAN2 (BioGRID) [PMID 23398456]; PGM1 (BioGRID) [PMID 35831314]; PIH1D1 (BioGRID) [PMID 28515276]; PLEKHA4 (BioGRID) [PMID 31091453]; PLPBP (BioGRID) [PMID 24981860]; PPIL1 (BioGRID) [PMID 35831314]; PPME1 (BioGRID) [PMID 33961781]; PRKN (BioGRID) [PMID 35256949]; PTGR1 (BioGRID) [PMID 35831314]; PUF60 (IntAct) [PMID 17353931]; QPCT (BioGRID) [PMID 24981860]; RFK (BioGRID) [PMID 35831314]; SAP30 (IntAct/BioGRID) [PMID 26496610].
CMBL interacts with SELENBP1 (BioGRID) [PMID 35831314]; SMARCA2 (BioGRID) [PMID 33961781]; SMS (IntAct/BioGRID) [PMID 26496610]; SMURF1 (BioGRID) [PMID 23184937]; SMYD2 (IntAct) [PMID 17353931]; SNCA (IntAct/BioGRID) [PMID 26496610, 36634849]; SOD2 (BioGRID) [PMID 35831314]; SRSF1 (BioGRID) [PMID 24981860]; STK38L (BioGRID) [PMID 24981860]; TRA2B (BioGRID) [PMID 24981860]; TRAPPC1 (BioGRID) [PMID 33961781]; TRAPPC11 (BioGRID) [PMID 33961781]; TRAPPC12 (BioGRID) [PMID 33961781]; TRAPPC13 (BioGRID) [PMID 33961781]; TRAPPC2L (BioGRID) [PMID 33961781]; TRAPPC4 (BioGRID) [PMID 33961781]; TRAPPC8 (BioGRID) [PMID 33961781]; TRIM24 (IntAct/BioGRID) [PMID 24981860]; TRIM67 (BioGRID) [PMID 36215168]; TRIP6 (IntAct) [PMID 17353931]; TSPYL4 (IntAct/BioGRID) [PMID 24981860]; TST (BioGRID) [PMID 35831314]; UBE2M (BioGRID) [PMID 28581483]; USP14 (BioGRID) [PMID 30425250]; VIRMA (BioGRID) [PMID 29507755].
CMBL interacts with ZNF514 (IntAct/BioGRID) [PMID 24981860]; ZNF598 (BioGRID) [PMID 28685749]; ZRANB1 (BioGRID) [PMID 35944360].